# GOBP_GLOMERULAR_ENDOTHELIUM_DEVELOPMENT

Organism: Mus musculus
Source: MSigDB 2026.2.Mm, GO biological process

glomerular endothelium development

Members (6):
- Cd34 (CD34 antigen)
- Edn1 (endothelin 1)
- Pdgfb (platelet derived growth factor subunit B)
- Pecam1 (platelet/endothelial cell adhesion molecule 1)
- Foxc2 (forkhead box C2)
- Ednra (endothelin receptor type A)

Exact source: GO:0072011
